Organism: Caenorhabditis elegans
Source: WormEnrichr library GO Biological Process 2018
Set type: genes annotated to a Gene Ontology biological process

Genes (10):
cdk-2, vps-34, ubxn-2, npp-6, sun-1, npp-10, unc-84, npp-2, cnep-1, lpin-1

Gene set: nuclear envelope organization (GO:0006998)
